# SLIK (SAGA-like) complex

Organism: Canis lupus familiaris
Source: Gene Ontology annotations
Aspect: cellular component
Evidence codes: IEA electronic annotation

A SAGA-type histone acetyltransferase complex that contains a smaller form of Spt7 (lacking the SPT8 binding region) than the fungal SAGA complex, and consequently lacks Spt8. The complex is involved in the yeast retrograde response pathway, which is important for gene expression changes during mitochondrial dysfunction.

Genes annotated directly (2):
- TAF6 (TATA-box binding protein associated factor 6): part of, IEA
- TAF6L (TATA-box binding protein associated factor 6 like): part of, IEA

Identifier: GO:0046695
Synonyms: SAGA (alt) complex; SALSA complex; SLIK/SALSA complex
Parent terms: is a SAGA-type complex
